Organism: Drosophila melanogaster
Source: Alliance of Genome Resources disease annotations
Evidence codes: IEA electronic annotation

Associated genes (7):
- CG11241 (uncharacterized protein): implicated via orthology, IEA based on AGXT2 (Hsa)
- Dcp-1 (Death caspase-1): implicated via orthology, IEA based on Casp3 (Rno)
- Decay (Death executioner caspase related to Apopain/Yama): implicated via orthology, IEA based on Casp3 (Rno)
- Drice (Death related ICE-like caspase): implicated via orthology, IEA based on Casp3 (Rno)
- eIF3e (eukaryotic translation initiation factor 3 subunit e): implicated via orthology, IEA based on Eif3e (Rno)
- sima (similar): implicated via orthology, IEA based on Epas1 (Rno)
- Sirt2 (Sirtuin 2): marker via orthology, IEA based on Sirt2 (Rno)

Disease: intermittent claudication
A symptom complex characterized by pain and weakness in SKELETAL MUSCLE group associated with exercise, such as leg pain and weakness brought on by walking. Such muscle limpness disappears after a brief rest and is often relates to arterial STENOSIS; muscle ISCHEMIA; and accumulation of LACTATE.
Identifier: DOID:3669
Synonyms: Charcot's syndrome; intermittent vascular claudication
Parent terms: is a arteriosclerosis; is a Signs and Symptoms
